Organism: Homo sapiens
Source: Enrichr library Rummagene signatures
Set type: gene sets mined from supplementary tables of open-access papers
Resource: https://rummagene.com/

Labelled up (52):
ADCY6 AGO4 ALYREF ARL6IP1 BCAM BOLA2 BOLA2B CANT1 DCTN4 DDB2 ELOA ERCC4 ERCC5 GTF2B GTF2H1 GTF3C5 LIG1 NCBP2 NCBP2L NFX1 NUDT9 PCNA POLA1 POLB POLD3
POLE4 POLR2A POLR2E POM121 POM121B POM121C PRIM1 REV3L RFC2 RFC3 RFC4 RFC5 SDCBP SEC61A1 SF3A3 SMAD5 SNAPC4 STX3 SUPT5H TAF12 TARBP2 TMED2 TP53 TYMS UMPS
XPC ZWINT

Gene set: PMC5364060-NIHMS808256-supplement-supp table1.xlsx-ST1b-G2M Pathways Up - Genes-DNA Repair
Study: PMC5364060
